Organism: Homo sapiens
Source: miEAA, miRPathDB GO Biological process mature

microRNAs (4):
hsa-miR-199a-5p, hsa-miR-26a-5p, hsa-miR-26b-5p, hsa-miR-378a-3p

microRNA set: positive regulation of T cell chemotaxis
